microRNA set: SAMD4A
Species: Homo sapiens
Database: miEAA, NPInter mature

microRNAs (73):
hsa-miR-516a-3p, hsa-miR-657, hsa-miR-302c-3p, hsa-miR-650, hsa-miR-3129-5p, hsa-miR-6504-5p, hsa-miR-329-3p, hsa-miR-29a-3p, hsa-miR-181a-3p, hsa-miR-466, hsa-miR-765, hsa-miR-126-3p, hsa-miR-211-5p, hsa-miR-551b-3p, hsa-miR-135a-5p, hsa-miR-92a-2-5p, hsa-miR-3159, hsa-miR-3140-3p, hsa-miR-651-5p, hsa-miR-1911-3p, hsa-miR-2115-3p, hsa-miR-541-3p, hsa-miR-19a-3p, hsa-miR-605-5p, hsa-miR-4782-3p,
hsa-miR-3125, hsa-miR-1205, hsa-miR-4271, hsa-miR-342-3p, hsa-miR-485-3p, hsa-miR-202-3p, hsa-miR-491-3p, hsa-miR-450b-3p, hsa-miR-181d-5p, hsa-miR-3064-5p, hsa-miR-205-3p, hsa-miR-1237-3p, hsa-miR-3184-5p, hsa-miR-3143, hsa-miR-627-5p, hsa-miR-556-3p, hsa-miR-135b-3p, hsa-miR-487a-3p, hsa-miR-181b-5p, hsa-miR-1229-3p, hsa-miR-924, hsa-miR-516b-3p, hsa-miR-589-3p, hsa-miR-423-3p, hsa-miR-1321,
hsa-miR-1256, hsa-miR-603, hsa-miR-19b-1-5p, hsa-miR-4262, hsa-miR-543, hsa-miR-30e-3p, hsa-miR-380-3p, hsa-miR-4260, hsa-miR-154-3p, hsa-miR-592, hsa-miR-181c-3p, hsa-miR-4273, hsa-miR-3151-5p, hsa-miR-455-3p, hsa-miR-6766-3p, hsa-miR-204-5p, hsa-miR-625-3p, hsa-miR-369-3p, hsa-miR-629-3p, hsa-miR-124-3p, hsa-miR-548c-3p, hsa-miR-17-3p, hsa-miR-219a-1-3p
